# PMC8257889-medi-100-e26495.nxml--Predicted By Up-Regulated DEMs

Organism: Homo sapiens
Source: Enrichr library Rummagene signatures
Set type: gene sets mined from supplementary tables of open-access papers
Resource: https://rummagene.com/

Labelled up (10):
- BTC (betacellulin)
- CDC42EP3 (CDC42 effector protein 3)
- GAD1 (glutamate decarboxylase 1)
- GSG1L (GSG1 like)
- IGIP (IgA inducing protein)
- MRPL34 (mitochondrial ribosomal protein L34)
- PFN2 (profilin 2)
- RASL11B (RAS like family 11 member B)
- RGN (regucalcin)
- SHISA7 (shisa family member 7)

Study: PMC8257889
